Organism: Mus musculus
Source: miEAA, miRTarBase mature

microRNAs (1):
- mmu-miR-124-3p

microRNA set: Prokr1
